# KIAA1211

Organism: Homo sapiens
Source: miEAA, miRTarBase mature

microRNAs (11):
hsa-miR-1264, hsa-miR-203b-3p, hsa-miR-27b-3p, hsa-miR-4635, hsa-miR-4729, hsa-miR-5696, hsa-miR-579-3p, hsa-miR-664a-3p, hsa-miR-664b-3p, hsa-miR-7158-3p, hsa-miR-769-5p
